Organism: Homo sapiens
Source: CellMarker 2.0
Tissue: Molar
Condition: normal

Marker genes (4):
- NFATC1 (nuclear factor of activated T cells 1): experiment (PMID 34600587)
- MMP9 (matrix metallopeptidase 9): experiment (PMID 34600587)
- SPARC (secreted protein acidic and cysteine rich): experiment (PMID 34600587)
- CALR (calreticulin): experiment (PMID 34600587)

Cell type: Mature osteoblast, Molar
Papers: A single-cell interactome of human tooth germ from growing third molar elucidates signaling networks regulating dental development. Cell & bioscience 2021 (PMID 34600587)
